Organism: Bos taurus
Source: Gene Ontology annotations
Aspect: molecular function
Evidence codes: IEA electronic annotation; ISS sequence or structural similarity

Genes annotated directly (1):
- SLC22A6 (solute carrier family 22 member 6): enables, IEA; ISS

Genes annotated directly: enables, IEA (14):
SLC22A11, SLC22A8, SLC25A14, SLC26A2, SLC4A1, SLC4A10, SLC4A11, SLC4A2, SLC4A3, SLC4A4, SLC4A5, SLC4A7, SLC4A8, SLC4A9

Further genes annotated to more specific terms (15):
- CLCN3 (chloride voltage-gated channel 3)
- CLCN7 (chloride voltage-gated channel 7)
- LOC530689 (solute carrier family 25 (mitochondrial carrier; phosphate carrier), member 24-like)
- SLC25A24 (solute carrier family 25 member 24)
- SLC25A25 (solute carrier family 25 member 25)
- SLC25A41 (solute carrier family 25 member 41)
- SLC26A11 (solute carrier family 26 member 11)
- SLC26A3 (solute carrier family 26 member 3)
- SLC26A4 (solute carrier family 26 member 4)
- SLC26A5 (solute carrier family 26 member 5)
- SLC26A7 (solute carrier family 26 member 7)
- SLC26A8 (solute carrier family 26 member 8)
- SLC37A1 (solute carrier family 37 member 1)
- SLC37A2 (solute carrier family 37 member 2)
- SLC37A4 (solute carrier family 37 member 4)

GO term: solute:inorganic anion antiporter activity
Enables the transfer of a solute or solutes from one side of a membrane to the other according to the reaction: inorganic anion(out) + solute(in) = inorganic anion (in) + solute(out).
Identifier: GO:0005452
Synonyms: inorganic anion exchanger activity
Parent terms: is a antiporter activity
Child terms with annotated genes: organophosphate:phosphate antiporter activity (7); chloride:proton antiporter activity (2); chloride:bicarbonate antiporter activity (13); sulfate:chloride antiporter activity (1)
